# estrogen receptor signaling pathway

Organism: Homo sapiens
Source: Harmonizome dataset GO Biological Process Annotations 2025
Set type: biological process
Association: gene-biological process associations from curated gene annotations
Measurement: association by literature curation

Genes (19):
- POU4F2 (POU class 4 homeobox 2)
- DDX54 (DEAD-box helicase 54)
- NCOA1 (nuclear receptor coactivator 1)
- SAFB (scaffold attachment factor B)
- PADI2 (peptidyl arginine deiminase 2)
- ESR2 (estrogen receptor 2)
- NCOA4 (nuclear receptor coactivator 4)
- ESR1 (estrogen receptor 1)
- TRIP4 (thyroid hormone receptor interactor 4)
- DEFA3 (defensin alpha 3)
- AREG (amphiregulin)
- DDX17 (DEAD-box helicase 17)
- CCDC62 (coiled-coil domain containing 62)
- TADA3 (transcriptional adaptor 3)
- RBFOX2 (RNA binding fox-1 homolog 2)
- DEFA1 (defensin alpha 1)
- DDX5 (DEAD-box helicase 5)
- EGLN2 (egl-9 family hypoxia inducible factor 2)
- PPARGC1B (PPARG coactivator 1 beta)

Link: http://amigo.geneontology.org/amigo/term/GO:0030520
